# MLX (MAX dimerization protein MLX)

Organism: Homo sapiens
Source: ChEA3 tissue library, fibroblast
Content: genes co-expressed with the factor in samples of this tissue

Co-expressed genes (300):
NTMT1 PLP2 BRK1 UBE2L3 MRPL17 UQCC2 CHCHD1 ARPC5L RABEPK NDUFA6 PSMC2 RP11-345J4.5 FARSB CIMIP2A ELOC MEA1 PSMB2 CISD1 EIF5AL1 AC027612.6 UQCR10 UQCRFS1 ATP5MC3 C14orf119 RPL36AL
MRPS14 PHB1 MRPL51 SDHAF2 CWC15 GEMIN7 PTRH1 DUT POLR2J POMP RPA3 FAHD2A DNAJC15 SNRPD1 FUNDC2 GADD45GIP1 GRPEL1 SNRPB2 ORMDL2 PSMD8 ATOX1 CISD2 DRG1 UQCC3 KGD4
PRICKLE4 ARL3 LSM3 TMA7 DIMT1 SMDT1 HYPK DDTL BUB3 ATP5MG POLE4 RAB8A NOL7 MRPL52 TXN RHEB POLR2L MRPL57 MRPS11 NDUFAF3 DNAJC19 CSTB NUDC MKKS AGBL5
COX20 SMAGP MRPL13 BLOC1S1 COA8 ERVK3-1 EMG1 EMC3 FSCN3 ADI1 COXFA4 MXD3 IER3IP1 COX7B NUDT5 EIF2B2 SOD1 RPF2 SNX22 TMEM223 FDX2 DERL2 C1QTNF2 AL928654.7 MIEN1
MRPS16 STMP1 RABIF TOMM22 COX17 C5orf63 RAD9A SERF1A POLR2F SNRPD3 DHRSX FH NOL12 ACOT13 P2RY11 DDA1 TAF12 UQCRQ NDUFB6 HSBP1 THOC7 DNAJC30 VAPA RBM8A COMMD5
COPS6 MRPS21 CACYBP C12orf75 TXNDC17 UQCR11 SRA1 MESD AIMP1 CFL1 RPS27L GTF2H5 COX5B XTBD1 PIN4 COMMD1 SNRPF USP8 UBE2S NDUFAF2 RPS26 RPEL1 ELOB SUMO2 SELENOK
ATP6V0E1 HOXC9 PCLAF TIMM22 LLPH VTA1 UBE2N VPS29 BOLA2 SELENOT RSPH9 RBX1 POP4 PNO1 PSMG4 SEM1 ATP5F1E NSL1 NDUFA9 SVIP TUSC2 NSFL1C SNRPG EMC8 BID
DPH3 SERF2 NUDCD2 TOMM5 MRPL14 SAP18 COA3 GTF2E2 MYCBP MAMDC4 EBNA1BP2 FKBP3 TMEM11 CETN2 UQCC5 CMC2 TIMM9 CYB5B EEF1E1 PTPMT1 SMIM7 SNU13 ADIRF PSMD7 TIMM13
CATSPERH NDUFA2 COX19 NABP1 RP11-130L8.3 NQO1 C1D NPRL3 TRAPPC4 RP11-179A10.2 MDH2 CNPY2 MED8 RP11-96L14.7 TMEM18 SNRNP25 UBE2V1 VMA12 MRPL19 YIPF4 DHRS7B RP3-445O10.1 PNRC2P1 RER1 ARPC2
REEP5 DESI1 PFDN4 GMFB PHLDA2 RWDD1 RP11-324H7.1 SCFD2 ADK MGST3 TIMM10 PGP POLR2K NDUFC2 ZNRD2 TMEM242 SERTAD1 SPRYD7 ABT1 OR7E38P GS1-393G12.13 RSU1 LYAR TIMM8A MGMT
VCF2 AP000568.2 COX16 CNTD1 SLA2 ERG28 NBDY DMAC1 CAV2 HMSD FAM149B1 GLIPR1 CCDC34 PPP2R5D NME1 RPL35A CCDC25 CISD3 SLC25A11 CSNK2B TXN2 ATG5 DGCR6 EIF2B1 ORAI1
SELENOH NUTF2 MRPL22 HEBP2 TAF10 LIAT1 MRPL50 TRAPPC3 RAMAC MNAT1 C17orf67 OSBPL6 TRIM7 COMMD9 BOLA3 MRPL35 MRPS12 TRNAU1AP FTH1 ARG2 HDDC3 C14orf39 LSMEM2 SRPRB HINT1
